Organism: Homo sapiens
Source: CellMarker 2.0
Tissue: Cerebrospinal fluid
Condition: normal

Marker genes (3):
- CD14 (CD14 molecule): review (PMID 34707085)
- CD68 (CD68 molecule): review (PMID 34707085)
- LYZ (lysozyme): review (PMID 34707085)

Cell type: Pan monocyte, Cerebrospinal fluid
Papers: Myeloid cells in COVID-19 microenvironment. Signal transduction and targeted therapy 2021 (PMID 34707085)
